Organism: Homo sapiens
Source: DSigDB
Evidence: ChEMBL activity

Targets (9):
- APEX1 (apurinic/apyrimidinic endodeoxyribonuclease 1): Potency 1995.3 nM
- CBX1 (chromobox 1): Potency 31622.8 nM
- EHMT2 (euchromatic histone lysine methyltransferase 2): Potency 19952.6 nM; Potency 7943.3 nM
- FEN1 (flap structure-specific endonuclease 1): Potency 3768.6 nM
- HSD17B10 (hydroxysteroid 17-beta dehydrogenase 10): Potency 3981.1 nM; Potency 316.2 nM
- KDM4A (lysine demethylase 4A): Potency 39810.7 nM
- KDM4E (lysine demethylase 4E): Potency 12589.3 nM
- MPHOSPH8 (M-phase phosphoprotein 8): Potency 7519.3 nM
- RECQL (RecQ like helicase): Potency 12589.3 nM

Compound: levodopa
